Organism: Homo sapiens
Source: miEAA, miRWalk GO mature

microRNAs (83):
hsa-let-7a-5p, hsa-let-7b-5p, hsa-let-7c-5p, hsa-let-7d, hsa-let-7d-5p, hsa-miR-1-3p, hsa-miR-103a-3p, hsa-miR-106a-5p, hsa-miR-107, hsa-miR-10b-5p, hsa-miR-122-5p, hsa-miR-124-3p, hsa-miR-125b-5p, hsa-miR-130a-3p, hsa-miR-130b-3p, hsa-miR-136-5p, hsa-miR-143-3p, hsa-miR-145-5p, hsa-miR-146a-5p, hsa-miR-148a-3p, hsa-miR-153-3p, hsa-miR-154-5p, hsa-miR-155-5p, hsa-miR-15a-5p, hsa-miR-15b-5p,
hsa-miR-16-5p, hsa-miR-17-5p, hsa-miR-181a-5p, hsa-miR-181b-5p, hsa-miR-181c-5p, hsa-miR-181d-5p, hsa-miR-182-5p, hsa-miR-18a-5p, hsa-miR-192-5p, hsa-miR-193b-3p, hsa-miR-195-5p, hsa-miR-196b-5p, hsa-miR-19a-3p, hsa-miR-19b-3p, hsa-miR-200b-3p, hsa-miR-200c-3p, hsa-miR-204-5p, hsa-miR-20a-5p, hsa-miR-21-5p, hsa-miR-215-5p, hsa-miR-221-3p, hsa-miR-222-3p, hsa-miR-24-2-5p, hsa-miR-24-3p, hsa-miR-25-3p,
hsa-miR-26a-5p, hsa-miR-26b-5p, hsa-miR-296-3p, hsa-miR-296-5p, hsa-miR-29a-3p, hsa-miR-29b-3p, hsa-miR-29c-3p, hsa-miR-32-5p, hsa-miR-324-5p, hsa-miR-335-5p, hsa-miR-340-5p, hsa-miR-34a-5p, hsa-miR-34b-3p, hsa-miR-34b-5p, hsa-miR-34c-5p, hsa-miR-365a-3p, hsa-miR-374a-5p, hsa-miR-375-3p, hsa-miR-423-5p, hsa-miR-425-5p, hsa-miR-429, hsa-miR-449a, hsa-miR-451a, hsa-miR-494-3p, hsa-miR-504-5p,
hsa-miR-519a-3p, hsa-miR-590-3p, hsa-miR-615-3p, hsa-miR-630, hsa-miR-7-5p, hsa-miR-93-5p, hsa-miR-96-5p, hsa-miR-98-5p

microRNA set: GO0048536 spleen development
